verlukast
Homo sapiens, Harmonizome dataset CTD Gene-Chemical Interactions

Link: http://ctdbase.org/detail.go?type=chem&acc=C059141
Set type: chemical
Association: gene-chemical associations by manual literature curation
Measurement: association by literature curation

Genes (21):
- ABCA8 (ATP binding cassette subfamily A member 8)
- ABCB1 (ATP binding cassette subfamily B member 1)
- ABCB11 (ATP binding cassette subfamily B member 11)
- ABCC1 (ATP binding cassette subfamily C member 1 (ABCC1 blood group))
- ABCC2 (ATP binding cassette subfamily C member 2)
- ABCC3 (ATP binding cassette subfamily C member 3)
- ABCC4 (ATP binding cassette subfamily C member 4 (PEL blood group))
- ABCC5 (ATP binding cassette subfamily C member 5)
- ABCG2 (ATP binding cassette subfamily G member 2 (JR blood group))
- CYP1A1 (cytochrome P450 family 1 subfamily A member 1)
- CYSLTR1 (cysteinyl leukotriene receptor 1)
- CYSLTR2 (cysteinyl leukotriene receptor 2)
- EPX (eosinophil peroxidase)
- GCLC (glutamate-cysteine ligase catalytic subunit)
- GSTP1 (glutathione S-transferase pi 1)
- IL13 (interleukin 13)
- IL1B (interleukin 1 beta)
- MPO (myeloperoxidase)
- MUC5AC (mucin 5AC, oligomeric mucus/gel-forming)
- SLCO1B1 (solute carrier organic anion transporter family member 1B1)
- TNF (tumor necrosis factor)
